Set: PDZ domain
Species: Homo sapiens
Database: Harmonizome dataset InterPro Predicted Protein Domain Annotations
Link: https://www.ebi.ac.uk/interpro/entry/IPR001478
Set type: protein domain
Association: protein-protein domain associations by sequence similarity to domain signatures
Measurement: association by computational motif search

Genes (150):
SHROOM2, FRMPD4, PARD6B, CASK, PALS2, PTPN13, DLG3, SDCBP, FRMPD3, PDLIM3, SDCBP2, PSMD9, APBA3, ERBIN, TIAM1, MPP1, SHROOM4, APBA1, DLG5, LNX2, SYNPO2, TJP2, GORASP1, PPP1R9B, GRID2IP,
MYO18A, SNTG1, DEPTOR, ARHGEF11, PTPN4, MAGI1, STXBP4, INTU, DLG2, PARD6A, MAST3, SYNPO2L, SYNJ2BP, CNKSR3, ARHGAP23, SNTG2, PDZD9, MPP4, NHERF1, MPDZ, MAGI2, PREX2, PDLIM1, PDZD2, LDB3,
NHERF4, LNX1, MPP2, PARD3, PDLIM5, PDZRN4, GRIP1, PDLIM7, PTPN3, SNX27, PDZD8, PICK1, MAST1, GORASP2, DVL3, GRIP2, LIMK1, PPP1R9A, FRMPD2, LIMK2, SHANK2, HTRA4, CYTIP, PRX, RAPGEF6,
APBA2, SHANK1, MAGIX, PDZRN3, SNTA1, AHNAK2, GIPC2, PARD6G, DVL2, PDZD4, AHNAK, MAGI3, DVL1, LIN7C, PATJ, TAX1BP3, MBTPS2, GOPC, SIPA1, RGS3, RADIL, DLG1, LMO7, SNTB2, PDZK1,
ARHGEF12, MAST4, AFDN, WHRN, LRRC7, PALS1, PARD3B, CARD11, MPP7, RAPGEF2, PDLIM2, SNTB1, CARD14, SHANK3, TIAM2, SIPA1L2, ARHGAP21, MAST2, TJP3, RGS12, RIMS2, TJP1, IL16, HTRA3, USH1C,
MPP3, HTRA2, GIPC1, NHERF2, SIPA1L3, TAMALIN, RIMS1, PDLIM4, NOS1, CNKSR2, PDZD7, CNKSR1, LIN7A, SHROOM3, LIN7B, HTRA1, DLG4, PREX1, RHPN1, SIPA1L1, RHPN2, PDZD11, FRMPD1, SCRIB, GIPC3
